GO term: D-amino-acid oxidase activity
Species: Candida parapsilosis CDC317
Database: Gene Ontology annotations
Description: Catalysis of the reaction: a D-alpha-amino acid + H2O + O2 = a 2-oxocarboxylate + H2O2 + NH4+.
Identifier: GO:0003884
Parent terms: is a primary methylamine oxidase activity
Aspect: molecular function
Evidence codes: IEA electronic annotation

Genes annotated directly (3):
- DAO1 (Dao1p): enables, IEA
- IFG3 (Ifg3p): enables, IEA
- DAO2 (Dao2p): enables, IEA
